microRNA set: positive regulation of toll-like receptor 8 signaling pathway (GO:0034161)
Species: Mus musculus
Database: miEAA, GO Annotations indirect mature

microRNAs (13):
- mmu-miR-149-5p
- mmu-miR-24-3p
- mmu-miR-3065-5p
- mmu-miR-224-5p
- mmu-miR-677-5p
- mmu-miR-540-3p
- mmu-miR-3473d
- mmu-miR-1199-5p
- mmu-miR-142a-5p
- mmu-miR-466l-3p
- mmu-miR-674-5p
- mmu-miR-125b-2-3p
- mmu-miR-3074-2-3p
